autosomal dominant nonsyndromic hearing loss 13
Homo sapiens, GenCC gene-disease validity submissions

Identifier: MONDO:0011159

Genes (1):
- COL11A2 (collagen type XI alpha 2 chain): limited (autosomal dominant, Ambry Genetics); strong (autosomal dominant, Labcorp Genetics (formerly Invitae)) PMID:10581026 PMID:10677296; definitive (autosomal dominant, G2P) PMID:10581026 PMID:10733181
